formation of quadruple SL/U4/U5/U6 snRNP
Caenorhabditis elegans, Gene Ontology annotations

Formation of a quadruple snRNP complex composed of the spliced leader (SL) RNA along with the U4/U6-U5 tri-snRNP complex. Interactions that may facilitate this include a duplex between the SL and U6 RNAs and interactions between the U5 RNA and the exon sequence at the 5' splice site within the SL RNA.

Identifier: GO:0000353
Parent terms: is a protein-RNA complex assembly; part of mRNA trans splicing, SL addition
Aspect: biological process
Evidence codes: IEA electronic annotation

Genes annotated directly (1):
- B0205.15 (ncRNA): involved in, IEA
